Set: TG(22:1(13Z)/22:1(13Z)/22:2(13Z,16Z))
Species: Homo sapiens
Database: Harmonizome dataset HMDB Metabolites of Enzymes
Link: http://www.hmdb.ca/metabolites/HMDB51636
Set type: metabolite
Association: protein-metabolite associations by manual literature curation
Measurement: association by literature curation

Genes (34):
APOE, PNPLA4, MOGAT2, CD36, MGLL, CPT1B, P4HB, MOGAT1, LIPC, PNLIP, APOA4, LPL, LIPF, CES1, CPT2, APOC3, CPT1A, CEL, PNLIPRP2, PLB1, APOB, SLC27A1, DGAT1, CETP, LIPE,
LIPG, APOA1, MTTP, LIPA, MOGAT3, PNPLA3, DGAT2, PNLIPRP1, APOA5
